Organism: Homo sapiens
Source: DSigDB
Evidence: PubChem bioassay activity

Targets (5):
- ARSA (arylsulfatase A): Potency 21.3313 uM
- CYP1A2 (cytochrome P450 family 1 subfamily A member 2)
- CYP2D6 (cytochrome P450 family 2 subfamily D member 6 (gene/pseudogene)): Potency 3.9811 uM; Potency 25.1189 uM
- CYP3A4 (cytochrome P450 family 3 subfamily A member 4): Potency 19.9526 uM
- THPO (thrombopoietin): Potency 12.5893 uM

Compound: desipramine
